Disease: cold-induced sweating syndrome 1
Species: Homo sapiens
Database: Rat Genome Database disease ontology annotations
Description: A cold-induced sweating syndrome that has material basis in homozygous or compound heterozygous mutation in the CRLF1 gene on chromosome 19p13 and is characterized in the neonatal period by orofacial weakness with impaired sucking and swallowing resulting in poor feeding necessitating medical intervention.
Identifier: DOID:0080329
Synonyms: CISS1; Crisponi/cold-induced sweating syndrome 1
Parent terms: is a cold-induced sweating syndrome
Evidence codes: IAGP association of genotype and phenotype

Genes annotated directly (1):
- CRLF1 (cytokine receptor like factor 1): IAGP from ClinVar; IAGP from OMIM; IAGP from ClinVar PMID:12509788; 6 more
